Organism: Sus scrofa
Source: TISSUES (Jensen lab), knowledge channel; confidence from 1 to 5
Aspect: BrendaTissueOBO

Genes annotated directly: confidence 4, UniProtKB-RC (7):
CD47, MYL6, BGN, RGS5, NFKBIA, MYL9, PPP1R14A

Further genes annotated to more specific terms (10):
- MYH11 (myosin heavy chain 11)
- ENTPD1 (ectonucleoside triphosphate diphosphohydrolase 1)
- SELE (selectin E)
- CAMK2D (calcium/calmodulin dependent protein kinase II delta)
- PECAM1 (platelet and endothelial cell adhesion molecule 1)
- CD46 (CD46 molecule)
- SDC4 (syndecan 4)
- JUP (junction plakoglobin)
- CD59 (CD59 molecule)
- AGTR1 (angiotensin II receptor type 1)

Term: aorta
The great arterial trunk that carries blood from the heart to be distributed by branch arteries through the body.
Identifier: BTO:0000135
Parent terms: is a artery
Child terms with annotated genes: aorta endothelium (7); aortic smooth muscle (3)
